Organism: Homo sapiens
Source: miEAA, miRTarBase mature

microRNAs (76):
hsa-miR-665, hsa-miR-7151-3p, hsa-miR-19b-3p, hsa-miR-4430, hsa-miR-301b-3p, hsa-miR-4747-5p, hsa-miR-3664-5p, hsa-miR-6849-3p, hsa-miR-6780b-3p, hsa-miR-504-3p, hsa-miR-3929, hsa-miR-367-5p, hsa-miR-4725-3p, hsa-miR-3666, hsa-miR-6758-5p, hsa-miR-331-3p, hsa-miR-6504-3p, hsa-miR-3652, hsa-miR-744-3p, hsa-miR-301a-3p, hsa-miR-6893-5p, hsa-miR-106a-3p, hsa-miR-8057, hsa-miR-6771-3p, hsa-miR-5196-5p,
hsa-miR-4685-3p, hsa-miR-6808-5p, hsa-miR-5690, hsa-miR-3190-5p, hsa-miR-1304-3p, hsa-miR-6783-5p, hsa-miR-4649-3p, hsa-miR-4287, hsa-miR-548c-3p, hsa-miR-623, hsa-miR-4428, hsa-miR-101-3p, hsa-miR-412-3p, hsa-miR-130a-3p, hsa-miR-6754-3p, hsa-miR-1267, hsa-miR-4295, hsa-miR-1272, hsa-miR-4271, hsa-miR-3926, hsa-miR-1827, hsa-miR-4639-3p, hsa-miR-6837-3p, hsa-miR-4533, hsa-miR-4768-3p,
hsa-miR-940, hsa-miR-6794-3p, hsa-miR-454-3p, hsa-miR-7977, hsa-miR-548s, hsa-miR-122-5p, hsa-miR-4478, hsa-miR-7160-5p, hsa-miR-19a-3p, hsa-miR-4700-3p, hsa-miR-4423-5p, hsa-miR-3135b, hsa-miR-4779, hsa-miR-124-3p, hsa-miR-93-5p, hsa-miR-6771-5p, hsa-miR-485-5p, hsa-miR-130b-3p, hsa-miR-6780b-5p, hsa-miR-6884-5p, hsa-miR-3650, hsa-miR-4722-5p, hsa-miR-4780, hsa-miR-6746-5p, hsa-miR-4684-5p,
hsa-miR-6501-5p

microRNA set: GRSF1
